Organism: Homo sapiens
Source: Harmonizome dataset Reactome Pathways
Set type: pathway
Association: protein-pathway associations from curated pathways
Measurement: association by literature curation

Genes (11):
- IL7R (interleukin 7 receptor)
- PIK3R2 (phosphoinositide-3-kinase regulatory subunit 2)
- IL2RG (interleukin 2 receptor subunit gamma)
- STAT5B (signal transducer and activator of transcription 5B)
- IL7 (interleukin 7)
- STAT5A (signal transducer and activator of transcription 5A)
- JAK3 (Janus kinase 3)
- PIK3R3 (phosphoinositide-3-kinase regulatory subunit 3)
- JAK1 (Janus kinase 1)
- HGF (hepatocyte growth factor)
- PIK3R1 (phosphoinositide-3-kinase regulatory subunit 1)

Set: Interleukin-7 signaling
Link: http://www.reactome.org/PathwayBrowser/#/R-HSA-1266695
